Gene list: GOBP_LONG_CHAIN_FATTY_ACID_METABOLIC_PROCESS
Species: Homo sapiens
Database: MSigDB 2026.2.Hs, GO biological process
Description: long-chain fatty acid metabolic process
Exact source: GO:0001676

Members (111):
ABCD1, ABCD3, ABHD12, ABHD6, ACAA1, ACAD9, ACADL, ACOT1, ACOT2, ACOT4, ACOT6, ACOT7, ACOT8, ACOT9, ACSBG1, ACSBG2, ACSF2, ACSL1, ACSL3, ACSL4, ACSL5, ACSL6, ACSM1, ADTRP, AIG1,
ALOX12, ALOX12B, ALOX15, ALOX15B, ALOX5, ALOXE3, ASAH2, AWAT1, CPT1A, CPT2, CTHRC1, CYP1A1, CYP1A2, CYP1B1, CYP2A13, CYP2A6, CYP2A7, CYP2B6, CYP2C18, CYP2C19, CYP2C8, CYP2C9, CYP2D6, CYP2D7, CYP2E1,
CYP2F1, CYP2J2, CYP2S1, CYP2U1, CYP3A4, CYP4A11, CYP4A22, CYP4F11, CYP4F12, CYP4F2, CYP4F3, CYP4F8, CYP4Z1, DAGLA, DAGLB, ELOVL1, ELOVL2, ELOVL3, ELOVL5, ELOVL6, EPHX1, FAAH, FAAH2, FADS1, FADS2,
GPX1, GPX4, GSTA1, GSTM1, GSTM2, GSTM4, GSTP1, HACL1, HPGDS, LTC4S, MGLL, MGST3, PLA2G10, PLA2G2F, PLA2G4A, PLA2G4B, PLA2G4C, PNPLA3, PNPLA8, PRXL2B, PTGDS, PTGES, PTGES2, PTGES3, PTGIS,
PTGR1, PTGS1, PTGS2, SCP2, SIGMAR1, SLC27A1, SLC27A2, SLC27A3, SLC27A4, SLC27A5, SLC27A6
